Organism: Homo sapiens
Source: miEAA, miRWalk GO mature

microRNAs (21):
hsa-let-7b-5p, hsa-miR-1-3p, hsa-miR-10a-5p, hsa-miR-125b-5p, hsa-miR-134-5p, hsa-miR-16-5p, hsa-miR-192-5p, hsa-miR-23b-3p, hsa-miR-26b-5p, hsa-miR-296-5p, hsa-mir-328, hsa-miR-328-3p, hsa-miR-339-5p, hsa-miR-345-5p, hsa-miR-451a, hsa-miR-519c-3p, hsa-miR-520h, hsa-miR-615-3p, hsa-miR-7-5p, hsa-miR-9-5p, hsa-miR-98-5p

microRNA set: GO0008559 xenobiotic transporting atpase activity
